spindle microtubule
Homo sapiens, Harmonizome dataset COMPARTMENTS Curated Protein Localization Evidence Scores

Any microtubule that is part of a mitotic or meiotic spindle; anchored at one spindle pole. (Gene Ontology, GO_0005876)

Set type: cellular component
Association: protein-cellular component associations by integrating evidence from manual literature curation
Measurement: association by literature curation

Genes (36):
CALM2, KLHL22, POLB, CLASP2, CLASP1, NUMA1, TUBG1, CSNK1D, BIRC5, NCOR1, TBL1X, CUL3, CDK1, TBL1XR1, CAPN6, KLHL21, TUBGCP3, CALM3, CALM1, SKA1, SKA3, SKA2, ZW10, ARL3, KNTC1,
KIF18A, HDAC3, PARP4, PAFAH1B1, KIF18B, PRC1, KIF4A, NUSAP1, MAP9, NEIL2, TUBG2
